Multiple joint contractures
Homo sapiens, Human Phenotype Ontology gene annotations

Identifier: HP:0002828
Parent terms: is a Flexion contracture

Genes with this phenotype in their diseases (76):
- FLNA (filamin A): terminal osseous dysplasia-pigmentary defects syndrome (OMIM:300244)
- BICD2 (BICD cargo adaptor 2): spinal muscular atrophy, lower extremity-predominant, 2b, prenatal onset, autosomal dominant (OMIM:618291, 2/2)
- GLDN (gliomedin): Fetal akinesia deformation sequence (ORPHA:994, very frequent)
- TARS1 (threonyl-tRNA synthetase 1): Trichothiodystrophy (ORPHA:33364, occasional)
- NDE1 (nudE neurodevelopment protein 1): NDE1-related microhydranencephaly (OMIM:605013)
- PIP5K1C (phosphatidylinositol-4-phosphate 5-kinase type 1 gamma): lethal congenital contracture syndrome 3 (OMIM:611369)
- MPLKIP (M-phase specific PLK1 interacting protein): Trichothiodystrophy (ORPHA:33364, occasional)
- UBA1 (ubiquitin like modifier activating enzyme 1): infantile-onset X-linked spinal muscular atrophy (OMIM:301830)
- MAGEL2 (MAGE family member L2): Fetal akinesia deformation sequence (ORPHA:994, very frequent)
- EXOSC9 (exosome component 9): pontocerebellar hypoplasia, type 1D (OMIM:618065, 1/3)
- RNASEH2A (ribonuclease H2 subunit A): Aicardi-Goutières syndrome (ORPHA:51, occasional)
- PIGS (phosphatidylinositol glycan anchor biosynthesis class S): glycosylphosphatidylinositol biosynthesis defect 18 (OMIM:618143, 2/6)
- IFIH1 (interferon induced with helicase C domain 1): Aicardi-Goutières syndrome (ORPHA:51, occasional)
- RFC1 (replication factor C subunit 1): Cerebellar ataxia with neuropathy and bilateral vestibular areflexia syndrome (ORPHA:504476, frequent)
- DOK7 (docking protein 7): Fetal akinesia deformation sequence (ORPHA:994, very frequent)
- CHRNG (cholinergic receptor nicotinic gamma subunit): autosomal recessive multiple pterygium syndrome (OMIM:265000, 2/3)
- MYH7 (myosin heavy chain 7): Classic multiminicore myopathy (ORPHA:324604, frequent)
- ALG14 (ALG14 UDP-N-acetylglucosaminyltransferase subunit): congenital myasthenic syndrome 15 (OMIM:616227, 6/7)
- SELENON (selenoprotein N): Classic multiminicore myopathy (ORPHA:324604, frequent)
- RTTN (rotatin): Microcephalic cortical malformations-short stature due to RTTN deficiency (ORPHA:468631, frequent)
- LSM11 (LSM11, U7 small nuclear RNA associated): Aicardi-Goutières syndrome (ORPHA:51, occasional)
- RYR1 (ryanodine receptor 1): Central core disease (ORPHA:597, frequent); Congenital myopathy with myasthenic-like onset (ORPHA:424107, frequent)
- RNU7-1 (RNA, U7 small nuclear 1): Aicardi-Goutières syndrome (ORPHA:51, occasional)
- COL12A1 (collagen type XII alpha 1 chain): Myopathic Ehlers-Danlos syndrome (ORPHA:536516, occasional); Bethlem muscular dystrophy (ORPHA:610, frequent)
- ERCC2 (ERCC excision repair 2, TFIIH core complex helicase subunit): Trichothiodystrophy (ORPHA:33364, occasional)
- RBM28 (RNA binding motif protein 28): ANE syndrome (ORPHA:157954, frequent)
- MYOD1 (myogenic differentiation 1): Fetal akinesia deformation sequence (ORPHA:994, very frequent)
- POMT1 (protein O-mannosyltransferase 1): Congenital muscular dystrophy with intellectual disability (ORPHA:370968, frequent)
- PMM2 (phosphomannomutase 2): PMM2-CDG (ORPHA:79318, occasional)
- ERCC3 (ERCC excision repair 3, TFIIH core complex helicase subunit): Trichothiodystrophy (ORPHA:33364, occasional)
- NUP88 (nucleoporin 88): Fetal akinesia deformation sequence (ORPHA:994, very frequent)
- TOR1A (torsin family 1 member A): early-onset generalized limb-onset dystonia (OMIM:128100, 1/1)
- INPP4A (inositol polyphosphate-4-phosphatase type I A): neurodevelopmental disorder with growth impairment, quadriparesis, and poor or absent speech (OMIM:621354, 3/3)
- SLC1A4 (solute carrier family 1 member 4): Spastic tetraplegia-thin corpus callosum-progressive postnatal microcephaly syndrome (ORPHA:447997, occasional)
- KIF21A (kinesin family member 21A): Fetal akinesia deformation sequence (ORPHA:994, very frequent)
- RNASEH2B (ribonuclease H2 subunit B): Aicardi-Goutières syndrome (ORPHA:51, occasional)
- MYOT (myotilin): Distal myotilinopathy (ORPHA:98911, frequent)
- POMT2 (protein O-mannosyltransferase 2): Congenital muscular dystrophy with intellectual disability (ORPHA:370968, frequent)
- B3GALT6 (beta-1,3-galactosyltransferase 6): B3GALT6-related spondylodysplastic Ehlers-Danlos syndrome (ORPHA:536467, very frequent)
- SLC18A3 (solute carrier family 18 member A3): Fetal akinesia deformation sequence (ORPHA:994, very frequent)
- GTF2E2 (general transcription factor IIE subunit 2): Trichothiodystrophy (ORPHA:33364, occasional)
- MYBPC1 (myosin binding protein C1): lethal congenital contracture syndrome 4 (OMIM:614915)
- GMPPB (GDP-mannose pyrophosphorylase B): Congenital muscular dystrophy with intellectual disability (ORPHA:370968, frequent)
- RAPSN (receptor associated protein of the synapse): Fetal akinesia deformation sequence (ORPHA:994, very frequent)
- AARS1 (alanyl-tRNA synthetase 1): Trichothiodystrophy (ORPHA:33364, occasional)
- TGM1 (transglutaminase 1): Bathing suit ichthyosis (ORPHA:100976, occasional)
- SLC39A14 (solute carrier family 39 member 14): Dystonia-parkinsonism-hypermanganesemia syndrome (ORPHA:521406, frequent)
- ADAR (adenosine deaminase RNA specific): Aicardi-Goutières syndrome (ORPHA:51, occasional)
- GPKOW (G-patch domain and KOW motifs): Lethal intrauterine growth restriction-cortical malformation-congenital contractures syndrome (ORPHA:2570, very frequent)
- KLC2 (kinesin light chain 2): Spastic paraplegia-optic atrophy-neuropathy syndrome (ORPHA:320406, very frequent)
- IARS2 (isoleucyl-tRNA synthetase 2, mitochondrial): Leigh syndrome (ORPHA:506, occasional)
- ZMPSTE24 (zinc metallopeptidase STE24): Restrictive dermopathy (ORPHA:1662, very frequent)
- RNF113A (ring finger protein 113A): Trichothiodystrophy (ORPHA:33364, occasional)
- TTN (titin): Classic multiminicore myopathy (ORPHA:324604, frequent)
- FLRT1 (fibronectin leucine rich transmembrane protein 1): Spastic paraplegia-optic atrophy-neuropathy syndrome (ORPHA:320406, very frequent)
- TREX1 (three prime repair exonuclease 1): Aicardi-Goutières syndrome (ORPHA:51, occasional)
- COL6A3 (collagen type VI alpha 3 chain): Bethlem muscular dystrophy (ORPHA:610, frequent)
- TUBA1A (tubulin alpha 1a): Fetal akinesia deformation sequence (ORPHA:994, very frequent)
- FKRP (fukutin related protein): Congenital muscular dystrophy with intellectual disability (ORPHA:370968, frequent)
- IDH1 (isocitrate dehydrogenase (NADP(+)) 1): Metaphyseal chondromatosis with D-2-hydroxyglutaric aciduria (ORPHA:99646, occasional)
- TRIP4 (thyroid hormone receptor interactor 4): Congenital muscular dystrophy-respiratory failure-skin abnormalities-joint hyperlaxity syndrome (ORPHA:486815, occasional)
- RNASEH2C (ribonuclease H2 subunit C): Aicardi-Goutières syndrome (ORPHA:51, occasional)
- COL6A1 (collagen type VI alpha 1 chain): Bethlem muscular dystrophy (ORPHA:610, frequent)
- LARGE1 (LARGE xylosyl- and glucuronyltransferase 1): Congenital muscular dystrophy with intellectual disability (ORPHA:370968, frequent)
- COL6A2 (collagen type VI alpha 2 chain): Bethlem muscular dystrophy (ORPHA:610, frequent)
- CARS1 (cysteinyl-tRNA synthetase 1): Trichothiodystrophy (ORPHA:33364, occasional)
- MUSK (muscle associated receptor tyrosine kinase): Fetal akinesia deformation sequence (ORPHA:994, very frequent)
- DNA2 (DNA replication helicase/nuclease 2): DNA2-related mitochondrial DNA deletion syndrome (ORPHA:352470, frequent)
- LMNA (lamin A/C): Restrictive dermopathy (ORPHA:1662, very frequent)
- NSDHL (NAD(P) dependent 3-beta-hydroxysteroid dehydrogenase NSDHL): CHILD syndrome (ORPHA:139, occasional)
- GTF2H5 (general transcription factor IIH subunit 5): Trichothiodystrophy (ORPHA:33364, occasional)
- KY (kyphoscoliosis peptidase): myofibrillar myopathy 7 (OMIM:617114, 2/2)
- VPS11 (VPS11 core subunit of CORVET and HOPS complexes): VPS11-related autosomal recessive hypomyelinating leukodystrophy (ORPHA:466934, frequent)
- MED12 (mediator complex subunit 12): FG syndrome 1 (OMIM:305450)
- SAMHD1 (SAM and HD domain containing deoxynucleoside triphosphate triphosphohydrolase 1): Aicardi-Goutières syndrome (ORPHA:51, occasional)
- DBR1 (debranching RNA lariats 1): Trichothiodystrophy (ORPHA:33364, occasional)
